Organism: Mus musculus
Source: Gene Ontology annotations
Aspect: molecular function
Evidence codes: IDA direct assay

Genes annotated directly (1):
- Lpgat1: enables, IDA PMID:35131264

GO term: lysophosphatidylethanolamine acyltransferase activity
Catalysis of the transfer of acyl groups from an acyl-CoA to lysophosphatidylethanolamine.
Identifier: GO:0071618
Parent terms: is a lysophospholipid acyltransferase activity
